RPS23 (Homo sapiens): relations recorded in curated interaction databases

RPS23 interacts with AAR2 (BioGRID) [PMID 28515276]; AATF (BioGRID) [PMID 31363146]; ACE2 (BioGRID) [PMID 36057605]; ACTA2 (BioGRID) [PMID 22939629]; AGO1 (IntAct) [PMID 17932509]; AGR2 (BioGRID) [PMID 30575818]; AHSA1 (BioGRID) [PMID 26693507]; ANLN (BioGRID) [PMID 31586073]; AR (BioGRID) [PMID 32814769]; ARIH2 (BioGRID) [PMID 31253590]; ARPC1B (BioGRID) [PMID 36380368]; ATG13 (BioGRID) [PMID 35271311]; ATG4B (BioGRID) [PMID 35271311]; ATG7 (BioGRID) [PMID 35271311]; ATP5IF1 (BioGRID) [PMID 35831314]; AURKB (BioGRID) [PMID 31586073]; BAG1 (BioGRID) [PMID 34428256]; BAG2 (IntAct) [PMID 18457437]; BAP1 (BioGRID) [PMID 34591877, 35446349]; BIRC3 (BioGRID) [PMID 30948266]; BMI1 (IntAct) [PMID 34316702]; BMP4 (BioGRID) [PMID 27684187]; BRCA1 (BioGRID) [PMID 26831064]; BRD4 (BioGRID) [PMID 31239290]; BTF3 (BioGRID) [PMID 33644029].
RPS23 interacts with BTRC (BioGRID) [PMID 36199071]; BYSL (BioGRID) [PMID 35271311]; C1QBP (BioGRID) [PMID 32877691]; CAND1 (IntAct/BioGRID) [PMID 21145461]; CAPRIN1 (BioGRID) [PMID 35271311, 35831314]; CAPZB (BioGRID) [PMID 35271311]; CCNF (BioGRID) [PMID 36114006]; CD81 (BioGRID) [PMID 23463506]; CDC42 (IntAct) [PMID 26496610]; CDH23 (BioGRID) [PMID 33961781]; CDK2 (BioGRID) [PMID 21319273]; CEP135 (IntAct) [PMID 35709258]; CEP250 (BioGRID) [PMID 23443559]; CEP57 (BioGRID) [PMID 23443559]; CEP63 (IntAct) [PMID 35709258]; CEP76 (BioGRID) [PMID 23443559]; CFTR (IntAct) [PMID 29924966, 36012204]; CHD3 (BioGRID) [PMID 28977666]; CHMP4B (BioGRID) [PMID 31586073]; CHMP4C (BioGRID) [PMID 31586073]; CIC (BioGRID) [PMID 29844126]; CIT (BioGRID) [PMID 31586073]; COPS2 (BioGRID) [PMID 35831314]; COPS5 (IntAct/BioGRID) [PMID 21145461]; CTBP1 (IntAct) [PMID 31041561].
RPS23 interacts with CTCF (BioGRID) [PMID 30459231, 35271311]; CTR9 (BioGRID) [PMID 35831314]; CUL1 (IntAct/BioGRID) [PMID 21145461]; CUL2 (IntAct/BioGRID) [PMID 21145461]; CUL3 (BioGRID) [PMID 35563538]; CYLD (BioGRID) [PMID 27591049]; DARS1-AS1 (BioGRID) [PMID 31289203]; DCC (IntAct) [PMID 20434207]; DDRGK1 (BioGRID) [PMID 32807901]; DDX21 (BioGRID) [PMID 22939629]; DDX3X (BioGRID) [PMID 22863883, 35831314]; DDX54 (IntAct/BioGRID) [PMID 30021884]; DDX6 (IntAct/BioGRID) [PMID 26184334, 35271311]; DNAJA3 (BioGRID) [PMID 33957083]; DNAJC8 (BioGRID) [PMID 33957083]; DOT1L (BioGRID) [PMID 35850772]; DPP4 (BioGRID) [PMID 34709727]; DRG1 (BioGRID) [PMID 35271311]; DYNC1LI2 (BioGRID) [PMID 22863883]; DYRK2 (IntAct) [PMID 32707033]; ECPAS (BioGRID) [PMID 22863883]; ECT2 (BioGRID) [PMID 31586073]; EED (BioGRID) [PMID 24457600]; EEF1A1 (BioGRID) [PMID 22939629, 26344197]; EEF2 (BioGRID) [PMID 22939629].
RPS23 interacts with EFTUD2 (BioGRID) [PMID 28515276]; EIF2A (BioGRID) [PMID 22863883]; EIF2S3 (BioGRID) [PMID 35271311]; EIF3A (BioGRID) [PMID 22863883]; EIF3B (BioGRID) [PMID 35271311]; EIF3CL (BioGRID) [PMID 22863883]; EIF3E (BioGRID) [PMID 22863883]; EIF3G (BioGRID) [PMID 35271311]; EIF4B (BioGRID) [PMID 29228324]; EIF5 (BioGRID) [PMID 35271311]; EMC4 (BioGRID) [PMID 35271311]; EMC8 (BioGRID) [PMID 35271311]; EMC9 (BioGRID) [PMID 35271311]; ENY2 (BioGRID) [PMID 35271311]; EPHA1 (IntAct/BioGRID) [PMID 35384245]; ESR1 (IntAct/BioGRID) [PMID 21182205]; ESR2 (IntAct/BioGRID) [PMID 21951318]; EVL (BioGRID) [PMID 35831314]; FANCD2 (BioGRID) [PMID 31180492]; FAU (IntAct/BioGRID) [PMID 22863883, 22939629, 25901680, 29143818]; FBL (IntAct/BioGRID) [PMID 29568061]; FBP1 (BioGRID) [PMID 32041737]; FBXW7 (BioGRID) [PMID 33658012]; FLNA (BioGRID) [PMID 22863883]; FMR1 (IntAct) [PMID 32525608].
RPS23 interacts with FN1 (IntAct/BioGRID) [PMID 19738201]; FOLR1 (BioGRID) [PMID 34185411]; FOXO1 (BioGRID) [PMID 36964488]; FSHR (IntAct) [PMID 20434207]; FUNDC1 (BioGRID) [PMID 35831314]; FZR1 (BioGRID) [PMID 33306668]; G3BP1 (BioGRID) [PMID 27022092, 35271311]; G3BP2 (BioGRID) [PMID 35271311]; GABARAP (IntAct) [PMID 20562859]; GABARAPL1 (IntAct) [PMID 20562859]; GABARAPL2 (IntAct) [PMID 20562859]; GATA4 (BioGRID) [PMID 35182466]; GRB2 (IntAct) [PMID 12577067]; GRWD1 (BioGRID) [PMID 29991511]; GSPT1 (BioGRID) [PMID 35271311]; H1-1 (BioGRID) [PMID 33961781]; H2AC7 (BioGRID) [PMID 22939629]; H3-3A (BioGRID) [PMID 35831314]; H3-3B (BioGRID) [PMID 35831314]; H3C13 (BioGRID) [PMID 35831314]; H3C14 (BioGRID) [PMID 35831314]; H3C15 (BioGRID) [PMID 35831314]; H4C1 (BioGRID) [PMID 30804502]; H4C11 (BioGRID) [PMID 30804502]; H4C12 (BioGRID) [PMID 30804502].
RPS23 interacts with H4C13 (BioGRID) [PMID 30804502]; H4C14 (BioGRID) [PMID 30804502]; H4C15 (BioGRID) [PMID 30804502]; H4C16 (BioGRID) [PMID 30804502]; H4C2 (BioGRID) [PMID 30804502]; H4C3 (BioGRID) [PMID 30804502]; H4C4 (BioGRID) [PMID 30804502]; H4C5 (BioGRID) [PMID 30804502]; H4C6 (BioGRID) [PMID 30804502]; H4C8 (BioGRID) [PMID 30804502]; H4C9 (BioGRID) [PMID 30804502]; HDAC6 (BioGRID) [PMID 35676659]; HDGF (IntAct/BioGRID) [PMID 21907836]; HEXIM1 (BioGRID) [PMID 29845934]; HMGB2 (BioGRID) [PMID 35271311]; HNRNPK (IntAct) [PMID 16518874]; HNRNPM (BioGRID) [PMID 22939629]; HNRNPR (BioGRID) [PMID 22939629]; HNRNPU (BioGRID) [PMID 22939629]; HSP90AB1 (BioGRID) [PMID 22939629]; HSPA1A (BioGRID) [PMID 32687490]; HSPA1B (BioGRID) [PMID 32687490]; HSPA5 (BioGRID) [PMID 36042349]; HSPA7 (BioGRID) [PMID 32687490]; HUWE1 (BioGRID) [PMID 25147182].
RPS23 interacts with ICAM1 (BioGRID) [PMID 23463506]; IGF2BP3 (BioGRID) [PMID 35031058]; IGSF8 (BioGRID) [PMID 23463506]; ILF2 (BioGRID) [PMID 22939629]; ILF3 (BioGRID) [PMID 22939629, 35271311]; INS (BioGRID) [PMID 32457219]; ITFG1 (BioGRID) [PMID 25437307]; JUN (IntAct) [PMID 25609649]; KATNIP (IntAct) [PMID 26714646]; KCNK3 (IntAct) [PMID 36012204]; KIF11 (IntAct/BioGRID) [PMID 26496610]; KIF14 (BioGRID) [PMID 31586073]; KIF20A (BioGRID) [PMID 31586073]; KIF23 (BioGRID) [PMID 31586073]; KPNA3 (BioGRID) [PMID 35831314]; L1TD1 (IntAct) [PMID 25702638]; LARP7 (BioGRID) [PMID 29845934]; LGALS9 (BioGRID) [PMID 31995728]; LIN28A (IntAct) [PMID 34816099]; LOXL2 (BioGRID) [PMID 31409639]; LRRK2 (IntAct) [PMID 24725412, 31046837]; LUC7L2 (BioGRID) [PMID 34907164]; MAGEB2 (BioGRID) [PMID 33961781]; MAP1LC3B (BioGRID) [PMID 33545068]; MAP2K1 (BioGRID) [PMID 27684187].
RPS23 interacts with MAP3K1 (IntAct) [PMID 14743216]; MAP3K14 (IntAct) [PMID 14743216]; MAPT (IntAct) [PMID 35063084]; MARCKS (BioGRID) [PMID 34079125]; MCM2 (BioGRID) [PMID 25963833]; MCTS1 (BioGRID) [PMID 35831314]; MDM2 (BioGRID) [PMID 24583282]; MEN1 (BioGRID) [PMID 35850772]; MEPCE (BioGRID) [PMID 29845934]; METAP2 (BioGRID) [PMID 35271311]; MICALL2 (BioGRID) [PMID 36307841]; MME (IntAct/BioGRID) [PMID 17342744]; MRPL17 (BioGRID) [PMID 26344197]; MRPL55 (BioGRID) [PMID 22939629]; MRPS11 (BioGRID) [PMID 22939629]; MRPS2 (BioGRID) [PMID 35831314]; MYBBP1A (BioGRID) [PMID 22939629]; MYC (BioGRID) [PMID 29467282, 35013218, 36424410]; MYCN (BioGRID) [PMID 35013218]; NAA40 (BioGRID) [PMID 33916271]; NCAPH (BioGRID) [PMID 35271311]; NCL (BioGRID) [PMID 22939629, 27049334]; NDN (BioGRID) [PMID 32529326]; NEDD8 (IntAct/BioGRID) [PMID 18274552, 21145461]; NEK4 (IntAct/BioGRID) [PMID 25798074].
RPS23 interacts with NFX1 (BioGRID) [PMID 31059266]; NINL (BioGRID) [PMID 26485645]; NOLC1 (BioGRID) [PMID 22939629]; NOTCH2 (BioGRID) [PMID 33961781]; NPM1 (IntAct/BioGRID) [PMID 26496610]; NR2C2 (BioGRID) [PMID 30463901]; NUPR1 (BioGRID) [PMID 32780723]; OGFOD1 (IntAct/BioGRID) [PMID 32296183]; PAGE4 (BioGRID) [PMID 32698014]; PAK4 (IntAct) [PMID 29100370]; PAN2 (BioGRID) [PMID 23398456]; PARP1 (BioGRID) [PMID 34079125]; PCBP1 (BioGRID) [PMID 27684187]; PDZD8 (BioGRID) [PMID 35271311]; PHB1 (BioGRID) [PMID 27025967]; PIH1D1 (BioGRID) [PMID 28515276]; PIP4K2A (BioGRID) [PMID 35271311]; PLEKHA4 (BioGRID) [PMID 31091453]; PNO1 (BioGRID) [PMID 22863883]; POC5 (IntAct) [PMID 35709258]; POU5F1 (BioGRID) [PMID 21151833]; PPP1CC (BioGRID) [PMID 30344098]; PPP2R2B (IntAct) [PMID 19156129]; PRC1 (BioGRID) [PMID 31586073]; PRKN (BioGRID) [PMID 32929329, 35256949, 35509820].
RPS23 interacts with PRKRA (BioGRID) [PMID 33961781]; PRNP (BioGRID) [PMID 36543142]; PRPF8 (BioGRID) [PMID 28515276]; PSMB1 (BioGRID) [PMID 22939629]; PTEN (BioGRID) [PMID 31685992]; PXN (BIND) [PMID 15163412]; PYM1 (BioGRID) [PMID 22863883]; RACK1 (IntAct/BioGRID) [PMID 25901680, 29143818, 35271311]; RAF1 (BioGRID) [PMID 36244648]; RARA (BioGRID) [PMID 26496610]; RB1CC1 (BioGRID) [PMID 34226595]; RBM39 (BioGRID) [PMID 28302793, 35271311]; RBM42 (BioGRID) [PMID 35271311]; RBM8A (BioGRID) [PMID 35271311]; RBX1 (BioGRID) [PMID 30349055]; RC3H1 (BioGRID) [PMID 30209976]; RC3H2 (BioGRID) [PMID 30209976]; RCHY1 (BioGRID) [PMID 34091597]; RCOR1 (BioGRID) [PMID 35831314]; RECQL4 (BioGRID) [PMID 29229926]; REST (BioGRID) [PMID 27976729]; RIGI (BioGRID) [PMID 32513696]; RIOK1 (BioGRID) [PMID 21081503]; RNF113A (BioGRID) [PMID 35819319]; RNF31 (BioGRID) [PMID 27545878].
RPS23 interacts with RNF4 (BioGRID) [PMID 29180619]; RPL10 (IntAct/BioGRID) [PMID 22939629, 26344197, 26496610]; RPL10A (IntAct/BioGRID) [PMID 22939629, 25901680, 26344197, 29143818]; RPL10L (IntAct/BioGRID) [PMID 22939629, 25901680, 29143818]; RPL11 (IntAct/BioGRID) [PMID 22939629, 25901680, 26344197, 29143818, 35271311]; RPL12 (BioGRID) [PMID 22939629, 26344197]; RPL13 (IntAct/BioGRID) [PMID 22939629, 25901680, 26344197, 29143818]; RPL13A (IntAct/BioGRID) [PMID 25901680, 26344197, 29143818]; RPL14 (IntAct/BioGRID) [PMID 22939629, 25901680, 26344197, 29143818]; RPL15 (IntAct/BioGRID) [PMID 22939629, 25901680, 26344197, 29143818]; RPL17 (IntAct/BioGRID) [PMID 22939629, 25901680, 26344197, 29143818]; RPL18 (IntAct/BioGRID) [PMID 22939629, 25901680, 26344197, 29143818]; RPL18A (IntAct/BioGRID) [PMID 22939629, 25901680, 26344197, 29143818]; RPL19 (IntAct/BioGRID) [PMID 22939629, 25901680, 26344197, 29143818, 35271311]; RPL21 (IntAct/BioGRID) [PMID 22939629, 25901680, 26344197, 29143818]; RPL22 (IntAct/BioGRID) [PMID 22939629, 25901680, 26344197, 29143818]; RPL23 (IntAct/BioGRID) [PMID 22939629, 25901680, 26344197, 29143818]; RPL23A (IntAct/BioGRID) [PMID 22939629, 25901680, 26344197, 29143818, 33961781]; RPL24 (IntAct/BioGRID) [PMID 22939629, 25901680, 26344197, 29143818]; RPL26 (IntAct) [PMID 25901680, 29143818]; RPL27 (IntAct/BioGRID) [PMID 22939629, 25901680, 26344197, 29143818]; RPL27A (IntAct/BioGRID) [PMID 25901680, 26344197, 29143818]; RPL28 (IntAct/BioGRID) [PMID 22863883, 25901680, 26344197, 29143818]; RPL29 (IntAct/BioGRID) [PMID 22939629, 25901680, 29143818]; RPL3 (IntAct/BioGRID) [PMID 22939629, 25901680, 26344197, 29143818].
RPS23 interacts with RPL30 (IntAct/BioGRID) [PMID 22939629, 25901680, 26344197, 29143818]; RPL31 (IntAct/BioGRID) [PMID 22939629, 25901680, 26344197, 29143818]; RPL32 (IntAct/BioGRID) [PMID 22939629, 25901680, 29143818]; RPL34 (IntAct/BioGRID) [PMID 25901680, 26344197, 29143818]; RPL35 (IntAct/BioGRID) [PMID 25901680, 26344197, 29143818]; RPL35A (IntAct) [PMID 25901680, 29143818]; RPL36 (IntAct/BioGRID) [PMID 25901680, 26344197, 29143818]; RPL36A (IntAct) [PMID 25901680, 29143818]; RPL37 (IntAct) [PMID 25901680, 29143818]; RPL37A (IntAct/BioGRID) [PMID 22939629, 25901680, 26344197, 29143818]; RPL38 (IntAct/BioGRID) [PMID 25901680, 26344197, 29143818]; RPL39 (IntAct) [PMID 25901680, 29143818]; RPL3L (BioGRID) [PMID 26344197]; RPL4 (IntAct/BioGRID) [PMID 22939629, 25901680, 26344197, 29143818, 35271311]; RPL41 (IntAct) [PMID 25901680, 29143818]; RPL5 (IntAct/BioGRID) [PMID 20434207, 22939629, 25901680, 26344197, 29143818, 35271311]; RPL6 (IntAct/BioGRID) [PMID 22939629, 25901680, 26344197, 29143818]; RPL7 (IntAct/BioGRID) [PMID 22939629, 25901680, 26344197, 29143818]; RPL7A (IntAct/BioGRID) [PMID 22939629, 25901680, 26344197, 29143818]; RPL8 (IntAct/BioGRID) [PMID 22939629, 25901680, 26344197, 29143818]; RPL9 (IntAct/BioGRID) [PMID 22939629, 25901680, 26344197, 29143818]; RPL9P7 (IntAct/BioGRID) [PMID 22939629, 25901680, 26344197, 29143818]; RPL9P8 (IntAct/BioGRID) [PMID 22939629, 25901680, 26344197, 29143818]; RPLP0 (BioGRID) [PMID 22939629, 26344197, 33961781]; RPLP0P6 (BioGRID) [PMID 22939629].
RPS23 interacts with RPLP1 (BioGRID) [PMID 22939629, 26344197]; RPLP2 (BioGRID) [PMID 22939629, 26344197]; RPS10 (IntAct/BioGRID) [PMID 22863883, 25901680, 26344197, 29143818, 35831314]; RPS10P5 (BioGRID) [PMID 22939629]; RPS11 (IntAct/BioGRID) [PMID 22863883, 22939629, 25901680, 26344197, 29143818]; RPS12 (IntAct/BioGRID) [PMID 22863883, 22939629, 26344197, 29143818, 35831314]; RPS13 (IntAct/BioGRID) [PMID 22863883, 22939629, 25901680, 26344197, 29143818]; RPS14 (IntAct/BioGRID) [PMID 22863883, 22939629, 25901680, 26344197, 29143818, 35831314]; RPS15 (IntAct/BioGRID) [PMID 22939629, 25901680, 26344197, 29143818, 35831314]; RPS15A (IntAct/BioGRID) [PMID 22863883, 22939629, 25901680, 26344197, 29143818, 35831314]; RPS16 (IntAct/BioGRID) [PMID 22863883, 22939629, 25901680, 26344197, 29143818, 35271311]; RPS17 (IntAct/BioGRID) [PMID 22939629, 25901680, 26344197, 29143818, 35831314]; RPS18 (IntAct/BioGRID) [PMID 22863883, 25901680, 26344197, 29143818]; RPS19 (IntAct/BioGRID) [PMID 22863883, 22939629, 25901680, 26344197, 29143818, 33961781 and 1 more]; RPS2 (IntAct/BioGRID) [PMID 22863883, 22939629, 25901680, 26344197, 29143818, 35831314]; RPS20 (IntAct/BioGRID) [PMID 22863883, 22939629, 25901680, 26344197, 29143818, 35831314]; RPS21 (IntAct/BioGRID) [PMID 22939629, 25901680, 29143818, 35831314]; RPS24 (IntAct/BioGRID) [PMID 22863883, 22939629, 25901680, 29143818]; RPS25 (IntAct/BioGRID) [PMID 22863883, 22939629, 25901680, 26344197, 29143818, 35831314]; RPS26 (IntAct/BioGRID) [PMID 22863883, 22939629, 25901680, 26344197, 29143818]; RPS27 (IntAct/BioGRID) [PMID 22863883, 25901680, 26344197, 29143818, 35831314]; RPS27A (IntAct/BioGRID) [PMID 22939629, 25901680, 29143818]; RPS27L (BioGRID) [PMID 22939629]; RPS28 (IntAct/BioGRID) [PMID 22863883, 22939629, 25901680, 29143818, 35831314]; RPS29 (IntAct/BioGRID) [PMID 22863883, 22939629, 25901680, 29143818].
RPS23 interacts with RPS3 (IntAct/BioGRID) [PMID 22863883, 22939629, 25901680, 26344197, 29143818, 35831314]; RPS3A (IntAct/BioGRID) [PMID 22863883, 22939629, 25901680, 26344197, 29143818, 35831314]; RPS4X (IntAct/BioGRID) [PMID 22863883, 22939629, 25901680, 26344197, 29143818]; RPS5 (IntAct/BioGRID) [PMID 22863883, 22939629, 25901680, 26344197, 29143818, 35831314]; RPS6 (IntAct/BioGRID) [PMID 22863883, 22939629, 25901680, 26344197, 27022092, 29143818 and 2 more]; RPS7 (IntAct/BioGRID) [PMID 22863883, 22939629, 25901680, 26344197, 29143818, 35831314]; RPS8 (IntAct/BioGRID) [PMID 22863883, 22939629, 25901680, 26344197, 29143818, 33961781]; RPS9 (IntAct/BioGRID) [PMID 22863883, 22939629, 25901680, 26344197, 29143818, 35831314]; RPSA (IntAct/BioGRID) [PMID 22863883, 22939629, 25901680, 26344197, 29143818, 35831314]; RRP1B (IntAct) [PMID 20926688]; SAMM50 (BioGRID) [PMID 22939629]; SEC61B (BioGRID) [PMID 35271311]; SERBP1 (BioGRID) [PMID 22863883]; SIRT6 (BioGRID) [PMID 34244565]; SIRT7 (BioGRID) [PMID 22586326]; SLC25A5 (BioGRID) [PMID 22939629]; SNAI1 (BioGRID) [PMID 29331416]; SNRNP70 (BioGRID) [PMID 29802200]; SNU13 (BioGRID) [PMID 22939629]; SPDL1 (BioGRID) [PMID 30258100]; SPRTN (BioGRID) [PMID 33567341]; SRP14 (BioGRID) [PMID 35271311]; SRP19 (BioGRID) [PMID 35271311]; SRP68 (BioGRID) [PMID 35271311]; SRP72 (BioGRID) [PMID 35271311].
RPS23 interacts with STAU1 (BioGRID) [PMID 30948266]; STIP1 (BioGRID) [PMID 33239621]; STRIP1 (BioGRID) [PMID 35831314]; TARDBP (BioGRID) [PMID 20020773]; TBRG4 (BioGRID) [PMID 32877691]; TBX5 (BioGRID) [PMID 35182466]; TFCP2 (BioGRID) [PMID 31501420]; TIPARP (BioGRID) [PMID 35439318]; TMEM147 (BioGRID) [PMID 35271311]; TMPO (BioGRID) [PMID 28902428]; TNF (BioGRID) [PMID 27545878]; TRIM25 (BioGRID) [PMID 29117863]; TRIM28 (BioGRID) [PMID 29955894]; TRIM31 (BioGRID) [PMID 34650049]; TRIM67 (BioGRID) [PMID 36215168]; TSR1 (BioGRID) [PMID 22863883, 35271311, 35831314]; TUBG1 (BioGRID) [PMID 23443559]; TUFM (BioGRID) [PMID 22939629, 26344197]; UBA52 (IntAct) [PMID 25901680, 29143818]; UBE2A (BioGRID) [PMID 28031328]; UBE2O (BioGRID) [PMID 36273042]; UBE2W (IntAct) [PMID 19549727]; UFL1 (BioGRID) [PMID 32807901]; USP14 (BioGRID) [PMID 30425250]; VASN (BioGRID) [PMID 22939629].
RPS23 interacts with VCAM1 (IntAct) [PMID 22623428]; VRK1 (BioGRID) [PMID 28927264]; WDR5 (BioGRID) [PMID 33022573]; WDR76 (BioGRID) [PMID 25817432]; WWP2 (BioGRID) [PMID 31048545]; XPO1 (BioGRID) [PMID 26673895]; YAP1 (BioGRID) [PMID 31501420]; YBX1 (IntAct) [PMID 22118625]; YWHAZ (BioGRID) [PMID 29530978]; ZBTB1 (BioGRID) [PMID 24657165]; ZC3H18 (BioGRID) [PMID 29298432]; ZNF746 (BioGRID) [PMID 25315684]; ZRANB1 (BioGRID) [PMID 35944360].
RPS23 is in a complex with ACTA2 (CORUM) [PMID 12777385]; ACTG2 (CORUM) [PMID 12777385]; BRIX1 (CORUM) [PMID 12777385]; DDX21 (CORUM) [PMID 12777385]; DHX9 (CORUM) [PMID 12777385]; EBNA1BP2 (CORUM) [PMID 12777385]; EEF1A1 (CORUM) [PMID 12777385]; EEF2 (CORUM) [PMID 12777385]; FAU (IntAct/CORUM) [PMID 14681386, 14681455, 15883184, 25901680, 30075139]; FBL (CORUM) [PMID 12777385]; GNL3 (CORUM) [PMID 12777385]; H1-10 (CORUM) [PMID 12777385]; H1-3 (CORUM) [PMID 12777385]; H2BC14 (CORUM) [PMID 12777385]; HNRNPA1 (CORUM) [PMID 12777385]; HNRNPM (CORUM) [PMID 12777385]; HNRNPU (CORUM) [PMID 12777385]; IGF2BP1 (CORUM) [PMID 12777385]; ILF2 (CORUM) [PMID 12777385]; ILF3 (CORUM) [PMID 12777385]; LUC7L2 (CORUM) [PMID 12777385]; LYAR (CORUM) [PMID 12777385]; MYBBP1A (CORUM) [PMID 12777385]; NAP1L1 (CORUM) [PMID 12777385]; NCL (CORUM) [PMID 12777385].
RPS23 is in a complex with NOLC1 (CORUM) [PMID 12777385]; NOP56 (CORUM) [PMID 12777385]; NOP58 (CORUM) [PMID 12777385]; NPM1 (CORUM) [PMID 12777385]; PWP1 (CORUM) [PMID 12777385]; RACK1 (IntAct) [PMID 14681455, 25901680, 30075139]; RBM28 (CORUM) [PMID 12777385]; RNA18S5 (IntAct) [PMID 14681455, 25901680, 30075139]; RPL10 (CORUM) [PMID 12777385, 14681386]; RPL10A (CORUM) [PMID 12777385, 14681386]; RPL11 (CORUM) [PMID 12777385, 14681386]; RPL12 (CORUM) [PMID 12777385, 14681386]; RPL13 (CORUM) [PMID 12777385, 14681386]; RPL13A (CORUM) [PMID 12777385, 14681386]; RPL14 (CORUM) [PMID 12777385, 14681386]; RPL15 (CORUM) [PMID 12777385, 14681386]; RPL17 (CORUM) [PMID 12777385, 14681386]; RPL18 (CORUM) [PMID 12777385, 14681386]; RPL18A (CORUM) [PMID 12777385, 14681386]; RPL19 (CORUM) [PMID 12777385, 14681386]; RPL21 (CORUM) [PMID 12777385, 14681386]; RPL22 (CORUM) [PMID 12777385, 14681386]; RPL23 (CORUM) [PMID 12777385, 14681386]; RPL23A (CORUM) [PMID 12777385, 14681386]; RPL24 (CORUM) [PMID 12777385, 14681386].
RPS23 is in a complex with RPL26 (CORUM) [PMID 12777385, 14681386]; RPL27 (CORUM) [PMID 12777385, 14681386]; RPL27A (CORUM) [PMID 12777385, 14681386]; RPL28 (CORUM) [PMID 12777385, 14681386]; RPL29 (CORUM) [PMID 12777385, 14681386]; RPL3 (CORUM) [PMID 12777385, 14681386]; RPL30 (CORUM) [PMID 12777385, 14681386]; RPL31 (CORUM) [PMID 12777385, 14681386]; RPL32 (CORUM) [PMID 12777385, 14681386]; RPL34 (CORUM) [PMID 14681386]; RPL35 (CORUM) [PMID 12777385, 14681386]; RPL35A (CORUM) [PMID 12777385, 14681386]; RPL36 (CORUM) [PMID 12777385, 14681386]; RPL36A (CORUM) [PMID 12777385, 14681386]; RPL37 (CORUM) [PMID 14681386]; RPL37A (CORUM) [PMID 12777385, 14681386]; RPL38 (CORUM) [PMID 14681386]; RPL39 (CORUM) [PMID 12777385, 14681386]; RPL4 (CORUM) [PMID 12777385, 14681386]; RPL41 (CORUM) [PMID 14681386]; RPL5 (CORUM) [PMID 12777385, 14681386]; RPL6 (CORUM) [PMID 12777385, 14681386]; RPL7 (CORUM) [PMID 12777385, 14681386]; RPL7A (CORUM) [PMID 12777385, 14681386]; RPL8 (CORUM) [PMID 12777385, 14681386].
RPS23 is in a complex with RPL9 (CORUM) [PMID 12777385, 14681386]; RPL9P7 (CORUM) [PMID 12777385, 14681386]; RPL9P8 (CORUM) [PMID 12777385, 14681386]; RPLP0 (CORUM) [PMID 12777385, 14681386]; RPLP1 (CORUM) [PMID 12777385, 14681386]; RPLP2 (CORUM) [PMID 12777385, 14681386]; RPS10 (IntAct/CORUM) [PMID 14681386, 14681455, 15883184, 25901680, 30075139]; RPS11 (IntAct/CORUM) [PMID 12777385, 14681386, 14681455, 15883184, 25901680, 30075139]; RPS12 (IntAct/CORUM) [PMID 12777385, 14681386, 14681455, 15883184, 25901680, 30075139]; RPS13 (IntAct/CORUM) [PMID 12777385, 14681386, 14681455, 15883184, 25901680, 30075139]; RPS14 (IntAct/CORUM) [PMID 12777385, 14681386, 14681455, 15883184, 25901680, 30075139]; RPS15 (IntAct/CORUM) [PMID 12777385, 14681386, 14681455, 15883184, 25901680, 30075139]; RPS15A (IntAct/CORUM) [PMID 12777385, 14681386, 14681455, 15883184, 25901680, 30075139]; RPS16 (IntAct/CORUM) [PMID 12777385, 14681386, 14681455, 15883184, 25901680, 30075139]; RPS17 (IntAct/CORUM) [PMID 12777385, 14681386, 14681455, 15883184, 25901680, 30075139]; RPS18 (IntAct/CORUM) [PMID 12777385, 14681386, 14681455, 15883184, 25901680, 30075139]; RPS19 (IntAct/CORUM) [PMID 14681386, 14681455, 15883184, 25901680, 30075139]; RPS2 (IntAct/CORUM) [PMID 12777385, 14681386, 14681455, 15883184, 25901680, 30075139]; RPS20 (IntAct/CORUM) [PMID 14681386, 14681455, 15883184, 25901680, 30075139]; RPS21 (IntAct/CORUM) [PMID 14681386, 14681455, 15883184, 25901680, 30075139]; RPS24 (IntAct/CORUM) [PMID 12777385, 14681386, 14681455, 15883184, 25901680, 30075139]; RPS25 (IntAct/CORUM) [PMID 14681386, 14681455, 15883184, 25901680, 30075139]; RPS26 (IntAct/CORUM) [PMID 14681386, 14681455, 15883184, 25901680, 30075139]; RPS27 (CORUM) [PMID 14681386]; RPS27A (IntAct/CORUM) [PMID 14681386, 14681455, 15883184, 25901680, 30075139].
RPS23 is in a complex with RPS28 (IntAct/CORUM) [PMID 14681386, 14681455, 15883184, 25901680, 30075139]; RPS29 (IntAct/CORUM) [PMID 12777385, 14681386, 14681455, 15883184, 25901680, 30075139]; RPS3 (IntAct/CORUM) [PMID 14681386, 14681455, 15883184, 25901680, 30075139]; RPS3A (IntAct/CORUM) [PMID 12777385, 14681386, 14681455, 15883184, 25901680, 30075139]; RPS4X (CORUM) [PMID 14681386, 15883184]; RPS4Y1 (CORUM) [PMID 14681386]; RPS5 (IntAct/CORUM) [PMID 14681386, 14681455, 15883184, 25901680, 30075139]; RPS6 (IntAct/CORUM) [PMID 12777385, 14681386, 14681455, 15883184, 25901680, 30075139]; RPS7 (IntAct/CORUM) [PMID 12777385, 14681386, 14681455, 15883184, 25901680, 30075139]; RPS8 (IntAct/CORUM) [PMID 12777385, 14681386, 14681455, 15883184, 25901680, 30075139]; RPS9 (IntAct/CORUM) [PMID 12777385, 14681386, 14681455, 15883184, 25901680, 30075139]; RPSA (IntAct/CORUM) [PMID 14681386, 14681455, 15883184, 25901680, 30075139]; RSL1D1 (CORUM) [PMID 12777385]; SCYL2 (CORUM) [PMID 12777385]; SLC25A5 (CORUM) [PMID 12777385]; SNU13 (CORUM) [PMID 12777385]; SRP14 (CORUM) [PMID 12777385]; SRPK1 (CORUM) [PMID 12777385]; TCOF1 (CORUM) [PMID 12777385]; TOP1 (CORUM) [PMID 12777385]; TUBA1A (CORUM) [PMID 12777385]; TUBB1 (CORUM) [PMID 12777385]; TUFM (CORUM) [PMID 12777385]; U2AF1 (CORUM) [PMID 12777385]; U2AF2 (CORUM) [PMID 12777385].
RPS23 is in a complex with UBA52 (CORUM) [PMID 14681386]; YBX1 (CORUM) [PMID 12777385].